# Prieto syndrome

Organism: Rattus norvegicus
Source: Rat Genome Database disease ontology annotations
Evidence codes: ISO sequence orthology

A syndromic X-linked intellectual disability characterized by intellectual disability, facial dysmorphism, patella luxation, clinodactyly, subcortical cerebral atrophy, and abnormal growth of the teeth that has material basis in hemizygous mutation in the WNK3 gene on chromosome Xp11.

Genes annotated directly (1):
- Wnk3 (WNK lysine deficient protein kinase 3): ISO from CTD; ISO from OMIM; ISO from ClinVar PMID:25741868

Identifier: DOID:0060805
Synonyms: MRXS2; Prieto-Badia-Mulas syndrome; Prieto X-linked mental retardation syndrome; PRS; WNK3-RELATED CONDITION; X-linked dysmorphic syndrome with mental retardation
Parent terms: is a syndromic X-linked intellectual disability; is a X-linked recessive disease; is a syndrome; is a Craniofacial Abnormalities
